Organism: Drosophila melanogaster
Source: Alliance of Genome Resources disease annotations
Evidence codes: IEA electronic annotation

Associated genes (60):
- 5-HT2B (5-hydroxytryptamine (serotonin) receptor 2B): implicated via orthology, IEA based on HTR2C (Hsa)
- Ac76E (Adenylyl cyclase 76E): implicated via orthology, IEA based on Adcy2 (Mmu)
- ACXA (Adenylyl cyclase X A): implicated via orthology, IEA based on Adcy2 (Mmu)
- ACXB (Adenylyl cyclase X B): implicated via orthology, IEA based on Adcy2 (Mmu)
- ACXC (Adenylyl cyclase X C): implicated via orthology, IEA based on Adcy2 (Mmu)
- ACXD (Adenylyl cyclase X D): implicated via orthology, IEA based on Adcy2 (Mmu)
- Akt (Akt kinase): implicated via orthology, IEA based on AKT1 (Hsa)
- Alg9 (ALG9, alpha-1,2-mannosyltransferase): implicated via orthology, IEA based on ALG9 (Sce)
- amd (alpha methyl dopa-resistant): implicated via orthology, IEA based on DDC (Hsa)
- Ank (Ankyrin): implicated via orthology, IEA based on ANK3 (Hsa)
- AstC-R1 (Allatostatin C receptor 1): implicated via orthology, IEA based on SSTR5 (Hsa)
- Atpalpha (Na pump alpha subunit): implicated via orthology, IEA based on ATP1A3 (Hsa), Atp1a3 (Mmu)
- Br140 (Bromodomain-containing protein, 140kD): implicated via orthology, IEA based on BRD1 (Hsa)
- CaMKII (Calcium/calmodulin-dependent protein kinase II): implicated via orthology, IEA based on Camk2a (Mmu)
- Cdc42 (Cell division cycle 42): marker via orthology, IEA based on CDC42 (Hsa)
- CG14740 (uncharacterized protein): marker via orthology, IEA based on Cs (Rno)
- CG17026 (uncharacterized protein): implicated via orthology, IEA based on IMPA2 (Hsa)
- CG17027 (uncharacterized protein): implicated via orthology, IEA based on IMPA2 (Hsa)
- CG17028 (uncharacterized protein): implicated via orthology, IEA based on IMPA2 (Hsa)
- CG17029 (uncharacterized protein): implicated via orthology, IEA based on IMPA2 (Hsa)
- CG32305 (uncharacterized protein): implicated via orthology, IEA based on Adcy2 (Mmu)
- CG8916 (uncharacterized protein): implicated via orthology, IEA based on GABRA3 (Hsa), GABRA5 (Hsa)
- CG9389 (uncharacterized protein): implicated via orthology, IEA based on IMPA2 (Hsa)
- CG9391 (uncharacterized protein): implicated via orthology, IEA based on IMPA2 (Hsa)
- Clk (Clock): implicated via orthology, IEA based on Clock (Mmu)
- cyc (cycle): implicated via orthology, IEA based on BMAL1 (Hsa)
- Ddc (Dopa decarboxylase): implicated via orthology, IEA based on DDC (Hsa)
- Egfr (Epidermal growth factor receptor): marker via orthology, IEA based on Erbb4 (Rno)
- enok (enoki mushroom): implicated via orthology, IEA based on KAT6B (Hsa)
- Ets96B (Ets96B): implicated, CEA (P{TRiP.JF02226}unspecified) PMID:27280443; CEA (P{TRiP.HMS00092}unspecified) PMID:27280443
- Fas2 (Fasciclin 2): implicated via orthology, IEA based on NCAM1 (Hsa)
- Gad1 (Glutamic acid decarboxylase 1): marker via orthology, IEA based on Gad2 (Rno) | implicated via orthology, IEA based on GAD1 (Hsa)
- Grd (Glycine receptor): implicated via orthology, IEA based on GABRA3 (Hsa), GABRA5 (Hsa)
- gskt (gasket): implicated via orthology, IEA based on GSK3B (Hsa)
- kdn (knockdown): marker via orthology, IEA based on Cs (Rno)
- mAChR-A (muscarinic Acetylcholine Receptor, A-type): implicated via orthology, IEA based on CHRM2 (Hsa)
- Mps1 (Monopolar spindle 1): implicated via orthology, IEA based on MPS1 (Sce)
- Msp300 (Muscle-specific protein 300 kDa): implicated via orthology, IEA based on SYNE1 (Hsa)
- mt:ND1 (mitochondrial NADH-ubiquinone oxidoreductase chain 1): implicated via orthology, IEA based on MT-ND1 (Hsa)
- nAChRalpha1 (nicotinic Acetylcholine Receptor alpha1): implicated via orthology, IEA based on CHRNB3 (Hsa)
- nAChRalpha3 (nicotinic Acetylcholine Receptor alpha3): implicated via orthology, IEA based on CHRNB3 (Hsa)
- nAChRalpha4 (nicotinic Acetylcholine Receptor alpha4): implicated via orthology, IEA based on CHRNB3 (Hsa)
- nAChRbeta1 (nicotinic Acetylcholine Receptor beta1): implicated via orthology, IEA based on CHRNB3 (Hsa)
- nAChRbeta2 (nicotinic Acetylcholine Receptor beta2): implicated via orthology, IEA based on CHRNB3 (Hsa)
- ND-20 (NADH dehydrogenase (ubiquinone) 20 kDa subunit): marker via orthology, IEA based on NDUFS7 (Hsa)
- ND-20L (NADH dehydrogenase (ubiquinone) 20 kDa subunit-like): marker via orthology, IEA based on NDUFS7 (Hsa)
- Nmdar2 (NMDA receptor 2): implicated via orthology, IEA based on GRIN2A (Hsa), GRIN2B (Hsa)
- Nrg (Neuroglian): marker via orthology, IEA based on L1CAM (Hsa)
- per (period): implicated via orthology, IEA based on PER3 (Hsa)
- PolG1 (DNA polymerase gamma subunit 1): implicated via orthology, IEA based on Polg (Mmu)
- Pu (Punch): implicated via orthology, IEA based on GCH1 (Hsa)
- RapGAP1 (Rap GTPase activating protein 1): marker via orthology, IEA based on RAP1GAP (Hsa)
- Rbp1 (RNA-binding protein 1): marker via orthology, IEA based on SRSF3 (Hsa)
- Rbp1-like (Rbp1-like): marker via orthology, IEA based on SRSF3 (Hsa)
- SerT (Serotonin transporter): implicated via orthology, IEA based on SLC6A4 (Hsa)
- sgg (shaggy): implicated via orthology, IEA based on GSK3B (Hsa)
- Trhn (Tryptophan hydroxylase neuronal): marker via orthology, IEA based on TPH2 (Hsa)
- Vmat (Vesicular monoamine transporter): implicated via orthology, IEA based on SLC18A1 (Hsa)
- vn (vein): marker via orthology, IEA based on Nrg1 (Rno) | implicated via orthology, IEA based on NRG1 (Hsa)
- Xbp1 (X box binding protein-1): implicated via orthology, IEA based on XBP1 (Hsa)

Disease: bipolar disorder
A mood disorder that involves alternating periods of mania and depression.
Identifier: DOID:3312
Synonyms: bipolar affective disorder; bipolar affective psychoses; bipolar affective psychosis; bipolar and related disorders; bipolar depression; bipolar disorder manic phase
Parent terms: is a mood disorder
